# metaphyseal dysplasia

Organism: Homo sapiens
Source: DISEASES (Jensen lab), knowledge channel; confidence from 1 to 5

An osteochondrodysplasia that is characterized by abnormally broad ends of the arm and leg long bones resembling a boat oar or paddle due to enlargement of the spongy inner layer of bone.

Genes annotated directly (1):
- SFRP4 (secreted frizzled related protein 4): confidence 5, MedlinePlus

Further genes annotated to more specific terms (4):
EFL1, SRP54, DNAJC21, SBDS

Identifier: DOID:0080019
Synonyms: Bakwin-Krida syndrome; Edwin Pyle disease; metaphyseal dysplasia, Pyle type; metaphyseal dysplasia with little involvement of the cranial bones; PYL; Pyle's disease
Parent terms: is a osteochondrodysplasia
Child terms with annotated genes: Shwachman-Diamond syndrome (4)
